Organism: Homo sapiens
Source: Enrichr library DisGeNET
Set type: genes associated with a disease
Resource: https://www.disgenet.org

Genes (1176):
FBP1, EARS2, ARID1B, PMS2, DIAPH1, GABBR1, SELENOW, FIG4, PC, UGT1A3, ERCC1, ALG6, COX15, AQP4, NR4A3, CREBBP, TOP1, ALG3, PEX7, SLC25A1, OPHN1, NPRL3, SLC1A3, AKR1C3, SLC6A8,
CPT2, NF2, TSPAN31, VPS13A, ALG11, SORL1, PDYN, NDUFV1, MGP, PCLO, LAMB1, NDUFS7, CFLAR, PROS1, BOLA3, NDUFS4, ZEB2, MT-TP, ALPL, DNAJC6, EGR1, BMP4, NOTCH3, CYP2C18, ATR,
MANBA, PEX5, HNRNPH2, MIR181C, DHRS9, NAGA, SYCE1L, GJA8, TCF4, NGF, PARK7, TCIRG1, ADSL, ALDH3A2, PDGFB, JRK, VCP, FOSL2, IQSEC2, NEDD4L, DPYSL3, OPRD1, SLC20A2, MMACHC, GM2A,
ENG, ASCL1, NLGN4X, ZNF592, ARX, PAFAH1B1, IFT140, CPLX1, SLC46A1, STRADA, PRNP, MLX, DNM1, SAMD12, CCM2, UBQLN1, PIGA, PVALB, OTC, HYCC1, GNAO1, GLI2, ILK, TREX1, NDUFB3,
AIMP1, MBTPS2, ABCC1, MLC1, P2RX4, PTPN5, MTR, ELP4, FOXP2, MAN1B1, MT1E, MTG1, PTCH1, FAT4, FBXL4, SMS, FGF13, UCP1, FOLR1, ATP6V1E1, SSTR2, CACNA1A, TSHR, RMND1, PIGN,
UCP2, NPY, ERCC5, TRS-AGA2-3, APOE, SOX3, HLA-B, NUBPL, CALCA, MTMR11, RAB27A, SV2A, RFT1, KDM1A, ALG2, DYRK1A, ACVRL1, AQP2, PPIA, SNORD118, CHRNA4, SLC1A1, FARS2, EIF2S3, IDH2,
SLC2A1, SSTR1, PPT1, ATM, CLIC2, NES, UGT1A9, RRM2B, MT-TI, BDKRB2, PDCD10, HDAC4, LGI1, DRD2, OCLN, LRAT, AKT2, IL1B, EPHB2, IDH1, GABRA1, PRDM16, PLK3, RNF125, NRP2,
BTD, AGO2, DDOST, KLHL15, PET100, ANKLE2, BACE1, PHOX2B, RBFOX2, HPD, EPG5, AP4M1, FAME3, GCH1, DPM2, PEX10, UGT1A6, CSTB, ADGRV1, ALDH5A1, TDP2, ABCC8, ARHGEF9, SYT2, ARNT2,
TGDS, UBA5, ATRX, CYP1A2, SCN10A, DMD, TULP1, STX1A, ATIC, ZBTB20, MC2R, ATP7A, ATP6V1A, AKT3, RAB18, GABRG2, PEX13, MTOR, SDHAF1, NPC2, PPR2, LIAS, MCCC2, DBT, ADK,
MIR487A, MSH6, GFM1, TUBB2B, KCNT1, FXYD2, MIR146A, YWHAG, SMARCA4, NDUFS1, MDM4, GRM4, TRAPPC11, WASL, PIGL, EPHX1, NDUFA1, RTTN, HLA-A, PNO1, RET, EXT2, SCO1, TFPI, MEF2C,
HSD17B10, SLC32A1, KCNAB2, NUS1, TSC2, NDUFAF6, RBM8A, FUCA1, ADRA2A, CDKL5, MPDU1, ASS1, UBE2A, RERE, MIF, AKT1, TP53, OSGEP, DBH, KCNQ4, CNTNAP2, POMT1, EBP, POLG, NAGLU,
TSPO, ATP5F1A, ANKK1, DEAF1, UGT2B7, GLYCTK, ADRA2B, JAM3, PCDH7, SLC3A1, SLC25A22, TRPM2, SOX10, ELFN1, ZFYVE26, DHCR24, KIF2A, GYS2, COX8A, ATP1A2, DHCR7, HLCS, COL4A2, PPM1B, GAL,
SGK1, CYP3A4, GABRB2, NAXE, CACNA2D1, SDHD, FGFR1, ABCC5, RD3, PRICKLE1, HAAO, ABCA7, AUTS2, CTC1, CAMKMT, COX14, GABRB1, HSPD1, CYP1A1, PCDH10, NPY1R, EEF1A2, FKTN, DOCK6, HSPB3,
PPP2R5D, HNF1A, GRM1, GLRX5, GSS, ABCC2, VARS2, SMC1A, SUCLG1, CRAMP1, TPP1, PEX1, MIR15A, BRAF, POLA1, HGSNAT, AASS, TFAP2A, GRIA1, ATP8A2, AMT, CLN3, PEX12, CCBE1, HSPB1,
GABRA2, BCL9L, CEP290, AGA, IKBKG, FASTKD2, SLC5A1, HSPBAP1, ERCC8, ASL, KCNK3, SLC13A5, TRAPPC10, PTBP1, CELF4, SMARCA2, ERCC2, APBA2, CACNA1D, VRK2, PURA, SLC12A1, SHH, KLHL17, CNKSR2,
CYP27A1, POMC, EIF2B5, RPE65, BCOR, MFF, MRPS22, STXBP1, SLC9A1, BCKDHB, PGK1, HMGCS2, TSFM, GAD2, MED1, CAMK2D, STT3A, CFAP53, PHGDH, C1QA, TREM2, VLDLR, PEX14, MIR21, MEN1,
MT-TS1, KIF5A, AP4B1, GNB1, AIPL1, SOD2, NR1I2, VDR, CRB2, TACO1, CCDC88A, TUBA8, VPS13B, SCN7A, CNN3, BSN, PLCB1, P2RX2, IL6, GBA1, ALDH18A1, PDHX, ADAM22, NDUFA10, ARPC2,
SLC35A2, CTSF, PCMT1, PEX19, UBE3A, SLC6A1, MPLKIP, GABRA4, SLC1A2, MLH1, ARG1, TGFB1, ZSWIM6, NRG1, KCNQ1, HIBCH, CALM2, BFIS1, TTR, GRIK1, FAN1, KCNJ10, CRX, LMNB2, PRDX1,
GUF1, ZACN, GPX1, SOD1, MCPH1, NACC1, GLUD1, NPC1, CDYL, ALG13, ODC1, KCNK2, GRM3, RAB39B, CHRNA7, PRODH, KCNC4, EML1, AQP1, HAX1, PRMT7, ADGRG1, PCDH19, ESCO2, CLN5,
PDX1, ADRA1D, NDUFA11, B3GALNT2, LARGE1, AMELX, CADPS2, ERCC6, GCM2, ETHE1, PCCA, IER3IP1, LMBRD1, CLC, KMT2D, DLD, MT-TK, NMNAT1, NDUFB9, PMS1, PHF6, EGF, OCRL, PAX2, ACADM,
TRH, CASQ2, ADAM23, CYFIP1, PCK1, DBA2, SHANK3, MLLT3, TBR1, ERN1, SSR4, PEX2, HSD17B4, LAGE3, MECP2, MSH3, COQ8A, STAMBP, SMUG1, FLNA, TNK2, LEPROT, FKRP, KCNE1, ALG1,
RYR2, SLC9A9, MAPT, NAPB, NDUFAF3, TP53RK, NAGS, PROKR2, FOS, CD96, SNIP1, WDR73, PCYT1A, PLAT, IGHE, CLCN2, ALDH7A1, TH, SLC17A5, BDKRB1, TMEM126B, SYN2, TK2, GABRA6, MAST4,
PROC, CHRNA2, ABCD1, L2HGDH, MFSD2A, PHEX, AAAS, IL2, STARD7, PTH, BRD2, GRIN2B, ASPA, KCNJ11, SGSH, DGUOK, GJB2, KCNC1, SRF, MGAT1, GRM8, SCN2A, MOGS, GABRA3, IL1A,
NAA10, KCNH1, ZBTB18, HEXA, NTNG1, IDS, WDR62, RARS2, BCL11B, ESR1, GNS, SLC25A20, RPGRIP1, DYNC1H1, LYST, KDM5C, TUBB2A, SLC25A21, MCCC1, COL18A1, CYP2D6, SMARCE1, ECM1, ASNS, PLG,
ATP6V0A2, HMBS, COG2, CASR, LBX1, PSAT1, UGT8, DEPDC5, KANSL1, MED12, SCN1A, MMADHC, EIF2B1, KCNIP3, YWHAE, CDK1, HIC1, GABBR2, SLC17A7, COX20, SCN2B, ERMARD, BCKDK, PEX11B, STT3B,
ELN, KCNJ1, SEZ6, D2HGDH, MTRR, SLC4A10, SYNJ1, NHLRC1, LETM1, EPCAM, MT-TL1, PPR1, GRIK2, TBP, REN, SLC6A12, PACS1, ALX4, TGFBR3, DPM1, L1CAM, CLDN16, PTPA, SYN1, CNKSR1,
ACADS, APP, CYP2B6, CACNA1H, GLI3, CALM3, ELANE, GRIN2C, TBCD, ABCG2, COQ9, SLU7, MALAT1, CYP3A5, TUBG1, RNU4ATAC, PAH, IQCB1, ADAMTSL2, SLC6A9, ERBB4, MSX2, TOE1, HES1, KRIT1,
EIF2B2, SURF1, PLA2G1B, GRIN2A, TBCE, TRDN, ADAMTS3, SP1, HIP1, DLG4, PIGM, PINK1, CD34, OFD1, NEU1, AVPR2, AMPD2, LFS3, AP4E1, ATXN10, ALDH2, ACADSB, NRAS, WFS1, LARS1,
KLHL7, SOX2, HP, NDUFA9, FOXRED1, PIK3R2, CISD2, NDE1, IVD, PEX16, CA8, CNTN2, LEPR, TBC1D9, UGT1A4, PIK3CA, MAK16, SOX11, ALG9, FGFRL1, MIR212, SRPX2, MAP2K1, SPINT2, KIF5C,
SUCLA2, CBS, SEMA6A, CAMSAP2, NSDHL, CLN8, GDF6, RBMS3, BEST1, RPL10, RBFOX1, CHRM2, TIMMDC1, FADD, PEX6, COTL1, LAMC3, EIF2B4, ANK2, TXNRD1, MAGI2, RECQL4, NDUFA2, GABRR2, FAR1,
PSPH, DPAGT1, POMGNT1, QARS, DPYD, TUBGCP6, KCNV2, CPA6, KCNA2, TSEN54, ACY1, PIEZO2, BCL2, SLC35F1, ASXL1, VPS53, NDP, CTBP1, EIF2B3, NPY2R, GLRA2, LARS2, HTT, DDIT3, COX10,
HEPACAM, GPHN, PAX6, MYO5A, NDUFAF2, ATP12A, SLC12A2, SZT2, AFG2A, TUBA1A, EXOSC3, PIK3CD, ARFGEF2, GCK, NIPBL, TWNK, GJB3, SLCO1A2, MAPK8IP3, RALBP1, SUOX, ABCB1, FAM111A, NFE2L2, LCA5,
PHF21A, COQ2, GABPA, RPIA, PLK4, EZH2, MBD5, NELFA, HTC2, TPRKB, TP73, NADK2, LAMA2, TXN2, PRPS1, NRXN1, CHRM1, GATA4, PHOX2A, ASPNAT, NIPA1, GNE, CYP2C9, UBB, MLH3,
ANKRD11, SIRT1, VIM, MYH3, ATP2A2, IL1RN, MIR132, ECT, KCNMA1, SETBP1, CENPE, SESN3, CCL2, NIN, IL12B, CACNG2, PSEN1, ARID2, VDAC2, SLC35A3, MTHFR, PTEN, BCL10, S100A10, ACOX1,
FLCN, PAK3, TBC1D24, DCX, HECW2, PEX3, MT-TF, CHKB, KLHL1, OTX2, MIR106B, PRRT2, MIPEP, PNPO, SLC4A3, PIGT, HNRNPU, KDM6A, KCNA3, CACNA1G, KRAS, SOSTDC1, GLRA1, XPR1, HESX1,
RAI1, PREPL, KAT6B, GABRB3, PIGG, SPG11, MAPK1, PIGY, SPAST, INS, B3GLCT, GLRA3, HDAC9, RUBCN, SLC12A5, GNAQ, KCNJ13, KIF4A, UQCC2, MOCS1, HNF4A, HSPB2, SPARCL1, GRIA3, NDUFAF5,
LMAN2L, TRPM6, STX1B, PLA2G6, SLC12A3, BCS1L, ZNF804A, CACNB4, CRB1, RBFOX3, ALDH4A1, SPTAN1, NDUFS2, GLA, CLU, TOMM40, MMAA, GJC2, TARS2, INSR, FHL2, LINC00558, AGER, SMARCB1, NALCN,
SATB2, KIRREL2, PEX26, CHRFAM7A, TMTC3, MPDZ, CCDC88C, NFIA, MED17, FOSB, GALC, TUBGCP4, C20orf181, MEFV, CTSA, COMT, GRM7, CALM1, SCN3A, SERPINI1, GRIA2, HCN2, DPYS, SCN9A, SLC17A6,
EGR3, ABAT, ACO2, GRIN2D, AMER1, RELN, PSEN2, WWOX, PIK3CG, FGFR3, CHRNB2, NUFIP2, KCNQ3, SCN8A, SPINK5, GCSH, ZDHHC15, PLCG1, NDUFV2, S100B, MVK, ANKH, KCNB1, TSEN2, NDUFB11,
TYROBP, IL17A, HSPA4, HRAS, NDUFAF4, PPP2R1A, COA8, SNRPN, ALB, HCN1, FN1, SRRM2, GNAS, FGFR2, COL3A1, MAPRE2, DLX2, MT-ATP6, FMR1, HTR2A, NR1H2, CNR1, COL1A1, SLC6A19, COG6,
MLYCD, SCN4A, NDUFAF1, PQBP1, KCNAB1, PIK3CB, NDUFS6, PCCB, FBLIM1, ACTA2, NEXMIF, EFHC1, SNX25, COA7, MSH2, ADA2, MIR196B, MT-TN, SLC7A3, WDR81, TLR4, KCNQ5, GAMT, MARCHF6, KCNH5,
NDUFS3, RNF213, SLC45A1, ARHGEF15, GMPPB, CKAP2L, QDPR, PDP1, B4GAT1, SCN1B, CLCN4, KCNA1, BECN1, SKI, NANS, SETD2, GLUL, GOPC, IMPDH1, SIX3, PHLDA1, OTUD6B, SPATA7, CACNA2D2, CPT1A,
TBX1, PTS, PSAP, TSC1, SLIT2, SH2B1, MANF, ATP6AP2, SC5D, SEPSECS, OPRM1, NSD1, PTF1A, GRM2, FOXG1, PMM2, GRIN1, ACTB, NONO, COL4A1, CUL4B, MEF2A, ARHGAP31, DOLK, ARCN1,
MDH2, CASK, EPM2A, CHRM3, SLC19A3, ALDOB, EP300, CLCN1, COA5, CTSD, EPHB1, SPR, KCNH2, TGFBR2, DAP, CTNND2, PDGFRB, ABCB6, PDHA1, SUMF1, EPHA3, MGAT2, PDE10A, MVP, CPS1,
PNKP, KCND2, CCND2, CNNM2, NDUFS8, SCARB2, SIK1, KCNQ2, ATP1A3, NUP107, GUCY2D, MUSK, MCTP2, BSCL2, ZNHIT3, PPP1R15B, DDX3X, ST3GAL5, RPS6KA3, BCKDHA, GABRD, BDNF, SCN11A, POMT2, COX6B1,
NDUFA12, HCCS, LGI2, SGCE, MAF, ACTG1, FABP7, HMGB1, SMAD4, BRAT1, NSD2, AHSG, RDH12, DLX1, TSPEAR, ROGDI, ARSA, SDHA, PAG1, NAT2, VDAC1, PRF1, CREB1, GJA1, FA2H,
ARID1A, TLX2, GLDC, ARSD, SYNGAP1, CYP2C19, CHD2, MTM1, GFAP, ACMSD, PPIG, CLN6, ITGB6, SLC12A6, PGAP3, GAD1, NPFF, CEP128, ASAH1, GMPPA, FTO, PTPRD, OTX1, FRG1, GK,
SLC25A12

Gene set: Epilepsy
